Gene group: Ribonucleoside hydrolases (RNUC)
Species: Drosophila melanogaster
Database: FlyBase gene groups
Identifier: FBgg0001772
Parent terms: subgroup of N-glycosyl hydrolases (NGH)

Members (3):
- CG11158 (uncharacterized protein)
- CG12177 (uncharacterized protein)
- CG5418 (uncharacterized protein)
